Organism: Escherichia coli K-12
Source: Gene Ontology annotations
Aspect: molecular function
Evidence codes: IDA direct assay

Complexes and other annotated entities (1):
- PhnGHIJKL complex: enables, IDA PMID:22089136

Further genes annotated to more specific terms (1):
phnJ

GO term: carbon phosphorus lyase activity
Catalysis of the reaction: alkylphosphonic acid = R-CH3 + phosphate. Substrates include aminomethylphosphonic acid (AMPA) (forms methylamine), dimethylphosphinic acid (forms methylphosphonic acid), glyphosate (forms sarcosine) and methylphosphonic acid (forms phosphate).
Identifier: GO:0018835
Parent terms: is a lyase activity
Child terms with annotated genes: alpha-D-ribose 1-methylphosphonate 5-phosphate C-P-lyase activity (1)
